Organism: Homo sapiens
Source: DISEASES (Jensen lab), knowledge channel; confidence from 1 to 5

Genes annotated directly: confidence 5, MedlinePlus | confidence 4, UniProtKB-KW (8):
ACTA2 FBN1 TGFBR1 MYH11 PRKG1 SMAD3 MYLK TGFBR2

Genes annotated directly: confidence 4, UniProtKB-KW (8):
- THSD4 (thrombospondin type 1 domain containing 4)
- FOXE3 (forkhead box E3)
- TGFB2 (transforming growth factor beta 2)
- COL3A1 (collagen type III alpha 1 chain)
- BGN (biglycan)
- MFAP5 (microfibril associated protein 5)
- IPO8 (importin 8)
- LOX (lysyl oxidase)

Term: ICD10:I71
